# establishment of protein localization to plasma membrane

Organism: Sus scrofa
Source: Gene Ontology annotations
Aspect: biological process
Evidence codes: IEA electronic annotation

The directed movement of a protein to a specific location in a plasma membrane.

Genes annotated directly (2):
- GORASP1 (golgi reassembly stacking protein 1): involved in, IEA
- GORASP2 (golgi reassembly stacking protein 2): involved in, IEA

Further genes annotated to more specific terms (27):
KRT18, BLZF1, RAB34, GOLGA4, PHAF1, GOLGA7, RAB11FIP3, TRARG1, GOLPH3L, OPTN, NSG1, GGA2, ERBIN, ANK3, ARFRP1, VAMP7, RAB11A, RAB26, VPS35, SCRIB, GRIP2, SPTBN1, PREPL, NSF, GGA3,
VAMP5, SYS1

Identifier: GO:0061951
Parent terms: is a establishment of protein localization to membrane
Child terms with annotated genes: Golgi to plasma membrane protein transport (20); endosome to plasma membrane protein transport (7)
